Organism: Pseudomonas aeruginosa PAO1
Source: iModulonDB, dataset precise364
Method: independent component analysis of an RNA expression compendium
Expression variance explained: 0.86%

Member genes:
- tadC (PA4300): type II secretion system protein TadC [Cell motility]
- PA1874: hypothetical protein [Cell wall/membrane/envelope biogenesis]
- PA1875: hypothetical protein [Cell wall/membrane/envelope biogenesis]
- PA1877: secretion protein [Cell wall/membrane/envelope biogenesis]
- PA1914: hypothetical protein [Cell motility]
- pprA (PA4293): two-component sensor PprA [Signal transduction mechanisms]
- tadG (PA4297): hypothetical protein [Function unknown]
- PA4298: hypothetical protein [Function unknown]
- tadD (PA4299): type II secretion system protein TadD [Intracellular trafficking, secretion, and vesicular transport]
- tadB (PA4301): type II secretion system protein TadB [Intracellular trafficking, secretion, and vesicular transport]
- tadA (PA4302): ATPase TadA [Intracellular trafficking, secretion, and vesicular transport]
- tadZ (PA4303): hypothetical protein [Intracellular trafficking, secretion, and vesicular transport]
- rcpA (PA4304): type II/III secretion system protein [Intracellular trafficking, secretion, and vesicular transport]
- rcpC (PA4305): hypothetical protein [Intracellular trafficking, secretion, and vesicular transport]
- flp (PA4306): type IVb pilin Flp [Intracellular trafficking, secretion, and vesicular transport]
- PA4648: hypothetical protein [Function unknown]
- PA4649: hypothetical protein [Function unknown]
- PA4650: hypothetical protein [Function unknown]
- PA4651: pili assembly chaperone [Cell wall/membrane/envelope biogenesis]
- PA4652: hypothetical protein [Cell motility]

iModulon: PprB iModulon
Regulator: PprB
Function: Flp pilus assembly protein
Category: Structural Components
Overlap with the known regulon: precision 25%, recall 100%
